Organism: Homo sapiens
Source: Enrichr library Rummagene kinases
Set type: gene sets mined from supplementary tables of open-access papers
Resource: https://rummagene.com/

Genes (926):
KIF23 AP2M1 PDHA1 CCT4 MARK2 EPB41L1 CAMK2G GAS7 TRIOBP EPB41L3 ARPC1B RPL22 ACTR2 ACVRL1 PRKCI PFDN6 EIF3J TBKBP1 SEC16A IRF3 CDK14 ITPR3 PGK2 MAP2K1 CDC7
MCM2 CAMKK2 CCT6A PDPK1 RPS8 PGAM1 MYL1 NCAM1 MORF4L1 TJP1 BMPR1B FES PPP2R5C PRKCA MAP3K3 CORO1A CA2 SYNJ2BP KRAS NME2 CAPZA1 BCAR1 SNCA HCLS1 SMAD3
CSNK1D UBE2I ACTN3 BCR INPPL1 KPNB1 EPHA5 PLD2 EPHB1 RGL1 GHR ULK3 EEF1B2 TPM1 FYN RPS6 BUB1B CDK12 ACTL6A NCK2 WEE1 PRTN3 CSNK1G1 UCHL1 MNAT1
MAPK15 SHOC2 FKBP6 PFN1 CAMK2A SCN10A MARCKS TAOK1 BRD3 TIAM1 TPT1P8 YES1 CKMT1B SPTB RPA2 RASGRP3 DDX3X CAPN6 ATF1 SRRM2 ACTA1 SYN1 CSK CCNB2 SMARCE1
ANKZF1 EIF3C RIMS2 SMURF1 RAB3C POU2F2 CAMK1 SCARB2 BCL2 DYNC1LI2 TSC1 PEBP1 EIF3B GDI1 CD47 TMX1 JAK1 EP400 GSS JAK2 BUB1 CSNK2A1 PIK3CG CSTB ACVR1B
GOT2 LGALS9B LIMK1 TP53 A2M RPL5 CAP1 PPP1CA TEC MARK1 VDAC2 NDC80 SIAH1 MAOA RASGRP1 DRD2 S100A9 SLC2A1 TNK1 ALPK3 SPTBN1 OBSCN ECHS1 MYL12A SGO1
KPNA2 MAP2 HSPA5 RB1 NSUN2 XRCC1 DNAH1 TTK HNRNPAB SMARCD1 NTRK1 PTPN11 IRS2 ALCAM PDHB CSNK1A1 ACVR1 NOS1 ATP5F1A GRIA1 HIPK1 ATP5MG KRT8 MAPK6 ALDOA
INA SEPTIN8 RASA1 STK16 RPS20 PFDN1 PRKAA1 BCL2L1 BRAF PFDN4 TAOK3 ROS1 WASF3 BPGM RAC1 CDH1 PIK3C2A ATP6V1B2 WASF1 PRKD2 PRKDC HDAC9 STXBP1 CYP11A1 RPL7A
TGFBR1 GLO1 GSK3A COPZ1 DMAP1 CSRP1 ANXA2P2 DCTPP1 TMOD3 VDAC3 RPS7 HPRT1 RAB2A NFASC PSMD1 FGR MCC RPS4X ANAPC5 RPL7 SRP9 EEF2 HTT CNN2 EIF3G
ATP5F1B HSD17B4 CYCS PCDHA4 NEK11 GSN PSAT1 SHC1 NCF2 ARF6 PDK3 EIF1 BBS1 CALM3 CPAP MARK3 EPC2 PGAM4 AKT1 ADD1 ARHGAP1 BRCA1 PRKCE PSMA4 BAD
RHAG EEF1A1P5 RAB4A ANK1 MAPT NEXN PSME3 SSH1 TUBA1A RPL18 PABPC1 GAPDH EPHA2 CDKN2A DLG1 NUP155 H3C13 PSAP PTPN18 PTK6 TTN RAP1GDS1 U2AF1 PDLIM5 PRKAB1
YWHAB PRKAB2 TBK1 MCM7 RPSA SLC4A4 LSM14A ALOX5 RAB10 PPP3CC ATP1A1 TK1 VARS1 MAPK14 CLIC1 NUF2 AURKA GLB1 DNM1 ARL8B TNK2 SLC9A1 CCT7 TPPP PPP1R9A
ATF7IP DYNLRB1 EMD GRB2 NCF1 PSMC4 RPS10 PLK4 CDK5 FKBP1C CFL1 ADAM28 CALM1 CPNE4 GBA1 EPB42 DDOST CAT TPTEP2-CSNK1E PABPC3 ING3 HOXC10 UBE2L5 MAP3K2 NOS2
MIF LASP1 SEC13 GTF2F1 FGFR1 RPS21 MME NT5E HSPA1A NONO PLEC TUFM PTOV1 AK2 SYNCRIP ARID1A NCF1C MARK4 CACYBP TPM2 ADK EIF3M AARS1 BRCA2 SLC2A4
PROCR RCC2 ARAF TMSB4X CSNK2B ARHGAP24 RHOD MLLT1 TRRAP NCALD SMARCC2 EEF1A1 TACC1 NCKAP1 SNRNP200 BLOC1S4 RACGAP1 VSNL1 RPS9 ICAM1 ODC1 RHOA EIF1B HSPD1 PKM
KIT DCTN1 HSPH1 PFAS EPHB3 PRKCQ RPLP1 NR1H4 EGF EPHB4 P2RX7 CSNK1G3 RPS19 PLK1 MAPK1 FLII PCYT1B BCAM RAB8A MYH9 EPHA7 CTTN RASA4 YWHAH RPS3A
PRKCD MDH1 CCND3 KIF20A PDPK2P BTBD2 SNX3 DCK CSNK1E SMARCA4 FRMPD4 SOS1 ANXA1 GAPVD1 KRT10 TMEM33 NEK3 AAK1 LAMA4 FER ATP6V1A NCK1 NRAS MELK BIRC6
HRAS CCT3 LRPPRC ATP5MGL G6PD NEK9 ASAH1 DHX9 RUVBL2 TAGLN2 PSMD11 BRD8 APOD ANP32A NUCLEOLIN AHRR CCNF PPP3R1 DHRS2 CCT5 CAMK2B UBE2L3 HADHA ELOC COQ8A
RRN3 VASP TNFRSF14 ITPR1 PPM1F SMARCB1 AP1G1 CABIN1 PCMT1 PKMYT1 SAR1A RPS6KA4 GRM1 RAP2A TMEM94 XPO1 SERPINB9 PFN2 CASK TRIM28 CLNS1A GNAI2 PIP4K2A TNS1 MPP1
PCNA SLC12A2 RPL28 PIP4K2C HCK CTSG AFF4 POLR2A ANAPC2 SLC25A5 PIK3R1 MYOC RPS24 HSPB1 BLOC1S6 SMAD9 NF1 EPB41 SGK1 RAPGEF1 PTPRC PXN CDK3 PFDN2 NANS
OSTF1 HSPA1B REL DAD1 CBR1 TYK2 IKBKE EZR CFL2 TNPO1 GAK TSN PKN3 CDK5R2 CSRP3 LMOD1 BMP2K EIF2AK4 SSB EIF2AK1 DSTN SETD4 STX4 RIPK2 ATM
SPEG EWSR1 KPNA6 FKBP1A ACTC1 CCN2 TGM2 TUBB GNA12 CDCA8 HRNR DYNLL1 NQO2 RPH3AL MAPK3 STX12 CAMKK1 UBA1 SLC4A3 RRN3P2 PGK1 PAFAH1B3 NDRG1 CAD CALR
EIF4G1 COX5B MX1 LGALS9C VRK1 ACTN4 CLTA WASF2 HSP90AA4P CAV2 EIF3K KPNA1 NRAP GYPC SESN2 MCM3 SPTA1 CD4 HNRNPU DCX ANAPC7 NRCAM LIMA1 RAF1 PIN1
LMNA SESN1 CCNA2 ANP32CP PLCE1 RASGRF1 RAB8B SLC3A2 DOK2 STIP1 PSMB5 ATP5PO GSK3B NEFL S100A11 SACK1A CDH19 PHKG2 SIK2 ATP6V0D1 STUB1 ARID2 RPL6 CDK9 ATP5F1C
AFDN UBE3A HNRNPH1 PRKG1 NSF LIMK2 DYNC1H1 SFN TLN1 AP2B1 APP DDX1 FKBP2 ENAH MEF2C RPS2 RPL11 NLK ANXA2 TNIK AP2A1 MYH1 RALGDS PTEN VAMP3
MAP1B HSP90AB1 SYK INSR DDR1 CPNE1 FHL1 AR RGL2 AURKB FABP5P3 TPI1 PEX5 PHB1 RAN RDX FHL3 LGALS4 DLST PAFAH1B2 PARVA EPHB2 MDM2 CCT8 QRICH2
RPL38 RACK1 DNASE1 EPC1 MTHFD1 ERBB2 TPP1 IGF1R SMURF2 CDC42BPA EPB41L2 TNNI2 ACP1 ADCK1 PRDX1 RPS6KA3 HNF4G ARPC2 TPM3 SRPK1 SHBG TESK2 RPSA2 MYO1E VPS13A
SPTBN2 ATXN1 MX2 MBP SNRPD2 YWHAZ DISC1 SSRP1 DRD3 LDHA ACVR2B GRAMD1A KAT5 VCL PSMB3 SPINK7 NSMAF MTPN HSP90AB3P LCK HSP90AA1 NEK1 SSH3 MPO NME1-NME2
MAPRE1 PRKAA2 ALPI RAB5C CDK13 TJP2 VIM PSMA1 DOK1 TUBA4A ACTN1 CAV1 SLC8A1 HSPA9 OGDH ATR PPP1R9B TXN CALB1 ATP2A2 PTK2 CIB1 SCP2 TRAF1 CDC25C
ENO1 CYP19A1 PRKACB EIF3E ACOX3 CSNK2A2 TCP1 PDE4A RPLP0 RAB37 PFDN5 SPTAN1 CAMK4 RANBP1 ARHGAP4 MAP3K11 RPS18 VBP1 PLD1 PIN4 SLC4A2 H3C15 CREB1 EIF4G3 EGFR
CDKN1A EIF3H HDAC5 CDK4 SYN2 RAC2 ATAD3A RASA4B DDX5 MKI67 IARS2 SMARCC1 MAP4K2 PGM1 NCF1B BORCS5 CDKN3 ANXA6 TNFRSF1B PSMB1 RASSF5 TPT1 C2CD5 RPLP0P6 XDH
TXNDC17 ATN1 ATP6V1E1 EIF3D CAMK2D LGALS9 GUSB PKN1 SLK SNU13 TUBA1C HSPE1 CAPZB DMTN UBE2B S100A6 ANK2 PAK1 IRS1 CSNK1G2 LAMTOR5 BTK VDAC1 CKMT1A ATAD3C
PAK4 PAICS PDIA2 YWHAE SRI CCNB1 ACTG1 TBL3 PIK3CA HNRNPA2B1 TANC1 MYL12B PPM1E SLC4A1 U2AF2 UBE2A SRC ROCK2 VARS2 MAP4K5 DYNC1I1 INCENP PSMB7 RIN1 CRYAB
RPS13 HSPA8 TRIP13 FABP5 PRKACA YBX1 CCT2 CDC20 CASP3 CUEDC2 WASL EIF3CL EIF3I ABL2 MRPL57 H3C2 RAB11B CYFIP1 RPS6KA6 LYN STK4 PBRM1 BIRC5 YWHAG PPP3CB
SYNGAP1 RPH3A FARSB DISP3 CDK7 IQGAP1 ABL1 NCAPD2 POU2F1 RPS6KA2 CIT ALPP RAB5A MAP3K14 YWHAQ BMPR1A L1CAM DNAJB1 PPIA PSMA3 PRKCB CLK1 GFAP MAP3K5 ATF2
MYH10 TIMM13 CHEK2 H3C14 GFPT1 BARD1 LRRC59 KRIT1 FASN SLC8A3 EIF4A2 DES NUMA1 STAU1 ALPG PHB2 FBL CENPA CCNH PRKCG PLK3 AZI2 RUVBL1 PTN MCM6
PSMA7 RIMS1 ACTB SESN3 ATAD3B FLNA PTK2B CSNK2A3 YEATS4 APBB1 G3BP1 BBS4 CDK2 XPO6 PSMA6 NME2P1 DLD CD44 MRGBP MYL6 FMR1 CLIC4 MAP2K2 SMAD4 RPS12
NPAT

Gene set: PMC3280254-pone.0031015.s018.txt--CDK5 CDK5
Study: PMC3280254
